mesoderm morphogenesis
Xenopus laevis, Gene Ontology annotations

The process in which the anatomical structures of the mesoderm are generated and organized.

Identifier: GO:0048332
Parent terms: is a tissue morphogenesis; part of mesoderm development
Child terms with annotated genes: mesoderm formation (32); axial mesoderm morphogenesis (2); paraxial mesoderm morphogenesis (1); lateral mesoderm morphogenesis (1)
Aspect: biological process
Evidence codes: IMP mutant phenotype

Genes annotated directly (1):
- gdf3.S (growth differentiation factor 3 S homeolog): acts upstream of or within, IMP PMID:10068640

Further genes annotated to more specific terms (31):
cxcl12.L cxcr4.L cxcr4.S eomes.L fgf8.L foxa1.L foxa1.S foxa2.L foxa2.S foxa4.L foxa4.S foxd3.L foxh1.L fzd7.L fzd7.S map3k7.L nlk.2.S nodal1.L nodal2.L p2ry4.L pnhd.L rab7a.L sia1.L stat3.2.L stat3.L
tbx20.L tle4.S vegt.L ventx1.2.S ventx1.L ventx1.S
